Gene set: skeletal muscle tissue development
Species: Homo sapiens
Database: Harmonizome dataset GO Biological Process Annotations 2015
Description: The developmental sequence of events leading to the formation of adult skeletal muscle tissue. The main events are: the fusion of myoblasts to form myotubes that increase in size by further fusion to them of myoblasts, the formation of myofibrils within their cytoplasm and the establishment of functional neuromuscular junctions with motor neurons. At this stage they can be regarded as mature muscle fibers. (Gene Ontology, GO_0007519)
Link: http://amigo.geneontology.org/amigo/term/GO:0007519
Set type: biological process

Genes (49):
MBNL1, MEOX2, SRPK3, MET, TCF21, MAPK14, VGLL2, SVIL, NF1, MYOG, HOXD9, MYF6, PITX1, CAV1, EP300, MYOD1, MYH14, NR2F2, HOXD10, IGSF8, COL19A1, FOXP2, RXRG, FOXL2, CSRP3,
ITGA7, CACNA1S, CFLAR, NPHS1, DCN, MYL3, SIN3B, HLX, CASQ1, TAFAZZIN, MYL6, MYL6B, SIX4, FLNB, PITX2, MYL11, ZBTB18, MEF2C, MYF5, CDK5, GPCPD1, VAMP5, MSC, SIX1
